# abnormal enthesis morphology

Organism: Mus musculus
Source: Mouse Genome Informatics, Mammalian Phenotype annotations of single-gene genotypes

any structural anomaly of the connective tissue between tendon and bone insertion sites; the area which acts to transmit tensile load from soft tissues to bone; they may be of the dense fibrous connective tissue or fibrocartilage type; fibrous entheses attach directly to bone or periosteum primarily via fibrous tissue, and fibrocartilaginous entheses attach to bone through a transitional layer of fibrocartilage from the fibrous tendon tissue

Genes whose perturbation gives this phenotype (1):
- Enpp1 (ectonucleotide pyrophosphatase/phosphodiesterase 1): Enpp1<ttw>/Enpp1<ttw> PMID:9359030

Identifier: MP:0013941
Parent terms: is a abnormal skeleton morphology
